HP_GENERALIZED_CLONIC_SEIZURE
Homo sapiens, MSigDB 2026.2.Hs, Human Phenotype Ontology

Generalized clonic seizure. Generalized clonic seizure is a type of generalized motor seizure characterized by sustained bilateral jerking, either symmetric or asymmetric, that is regularly repetitive and involves the same muscle groups. [HPO_CONTRIBUTOR:jalbers, PMID:28276060, PMID:28276064]

Exact source: HP:0011169

Members (38):
PSAP, PIGQ, PRRT2, KCNA1, PNKP, SLC32A1, GNAO1, ARX, ACSF3, CASK, ELFN1, SCN1B, WWOX, SCN1A, CDKL5, PCDH19, NEUROD2, GABRA1, KCNQ2, DPM2, KCNT1, SCN8A, DMXL2, GABRG2, SCN9A,
CACNA1E, KCNQ3, SLC25A22, RHOBTB2, TRIM8, SCN2A, LGI1, PIGP, GRIN1, GRIN2A, SATB1, GRM7, SIK1
